Transcription factor: Ebf2 (early B cell factor 2) (part 3 of 5)
Species: Mus musculus
Database: TFLink, small- and large-scale evidence

Targets, continued:
Ift81, Ift88, Iftap, Igbp1, Igdcc3, Igdcc4, Igf1, Igf1r, Igf2, Igf2bp1, Igf2bp2, Igf2bp3, Igf2r, Igfals, Igfbp2, Igfbp3, Igfbp4, Igfbp5, Igfbp7, Igfbpl1, Igfn1, Ighd1-1, Ighe, Ighmbp2, Ighv1-4,
Ighv1-42, Ighv1-67, Ighv1-85, Ighv3-1, Ighv5-2, Igkv1-131, Igkv1-132, Igkv1-133, Igkv1-135, Igkv1-35, Igkv1-88, Igkv11-125, Igkv12-46, Igkv14-126, Igkv18-36, Igkv2-112, Igkv2-137, Igkv3-1, Igkv3-12, Igkv3-7, Igkv4-57, Igkv4-59, Igkv5-39, Igkv6-13, Igkv6-14,
Igkv6-15, Igkv6-20, Igkv6-25, Igkv6-29, Igkv8-19, Igkv8-30, Igkv9-123, Igkv9-124, Igll1, Iglon5, Iglv3, Igsf1, Igsf10, Igsf11, Igsf21, Igsf23, Igsf3, Igsf5, Igsf6, Igsf8, Igsf9, Igsf9b, Igtp, Iigp1c, Ik,
Ikbip, Ikbkb, Ikbke, Ikbkg, Ikzf2, Ikzf3, Ikzf4, Ikzf5, Il10rb, Il11ra1, Il12a, Il12b, Il13ra2, Il15ra, Il16, Il17b, Il17d, Il17ra, Il17rb, Il17rc, Il17rd, Il18, Il18bp, Il18rap, Il19,
Il1b, Il1r1, Il1r2, Il1rap, Il1rapl2, Il1rl1, Il1rl2, Il20ra, Il20rb, Il22ra1, Il22ra2, Il23a, Il24, Il2ra, Il2rb, Il2rg, Il31ra, Il33, Il36rn, Il3ra, Il4i1, Il4ra, Il6, Il6ra, Il6st,
Il7, Ildr2, Ilf2, Ilf3, Ilk, Ilkap, Ilrun, Immp1l, Immp2l, Immt, Imp4, Impa1, Impa2, Impact, Impdh1, Impdh2, Impg1, Impg2, Ina, Inafm1, Inafm2, Inava, Inca1, Inf2, Ing1,
Ing2, Ing3, Ing4, Ing5, Inha, Inhbb, Inhbe, Inhca, Inip, Inka1, Inka2, Inmt, Ino80, Ino80b, Ino80c, Ino80d, Ino80e, Inpp1, Inpp4a, Inpp4b, Inpp5a, Inpp5d, Inpp5e, Inpp5f, Inpp5j,
Inpp5k, Inppl1, Ins2, Insc, Insig1, Insig2, Insl6, Insm1, Insm2, Insr, Insrr, Insyn1, Insyn2b, Ints1, Ints10, Ints11, Ints12, Ints13, Ints14, Ints2, Ints3, Ints4, Ints5, Ints6, Ints6l,
Ints7, Ints8, Ints9, Invs, Ip6k1, Ip6k2, Ip6k3, Ipcef1, Ipmk, Ipo11, Ipo13, Ipo4, Ipo5, Ipo7, Ipo8, Ipo9, Ipp, Ippk, Iqcb1, Iqcc, Iqce, Iqcf5, Iqcg, Iqch, Iqck,
Iqgap1, Iqgap2, Iqgap3, Iqsec1, Iqsec2, Iqsec3, Iqub, Irag1, Irag2, Irak1, Irak1bp1, Irak2, Irak3, Irak4, Ireb2, Irf1, Irf2, Irf2bp1, Irf2bp2, Irf2bpl, Irf3, Irf5, Irf7, Irf8, Irf9,
Irgc, Irgm2, Irgq, Irs1, Irs2, Irs3, Irx2, Irx3, Irx4, Irx5, Irx6, Isca1, Isca2, Iscu, Isg20l2, Isl1, Isl2, Islr, Islr2, Ism1, Ism2, Isoc1, Isoc2a, Isoc2b, Ist1,
Isy1, Isyna1, Itch, Itfg1, Itfg2, Itga1, Itga2b, Itga3, Itga4, Itga5, Itga6, Itga7, Itga8, Itga9, Itgad, Itgal, Itgam, Itgav, Itgb1, Itgb1bp1, Itgb1bp2, Itgb2l, Itgb3, Itgb3bp, Itgb4,
Itgb5, Itgb6, Itgb7, Itgb8, Itgbl1, Itih1, Itih3, Itih4, Itih5, Itm2b, Itm2c, Itpa, Itpk1, Itpka, Itpkb, Itpkc, Itpr1, Itpr2, Itprid1, Itprid2, Itprip, Itpripl1, Itpripl2, Itsn1, Itsn2,
Ivd, Ivns1abp, Iws1, Iyd, Izumo1r, Izumo4, Jade1, Jade2, Jade3, Jag1, Jag2, Jagn1, Jak1, Jak2, Jak3, Jakmip1, Jakmip2, Jakmip3, Jam2, Jam3, Jarid2, Jazf1, Jcad, Jdp2, Jkamp,
Jmjd1c, Jmjd4, Jmjd6, Jmjd7, Jmjd8, Jmy, Josd1, Josd2, Jph1, Jph3, Jph4, Jpt1, Jpt2, Jrk, Jrkl, Jtb, Jun, Junb, Jup, Kalrn, Kank1, Kank2, Kank3, Kank4, Kansl1,
Kansl1l, Kansl2, Kansl3, Kantr, Kars1, Kash5, Kat14, Kat2a, Kat2b, Kat5, Kat6a, Kat6b, Kat7, Kat8, Katna1, Katnal1, Katnal2, Katnb1, Katnbl1, Katnip, Kazald1, Kazn, Kbtbd11, Kbtbd12, Kbtbd13,
Kbtbd2, Kbtbd3, Kbtbd4, Kbtbd6, Kbtbd7, Kbtbd8, Kcmf1, Kcna1, Kcna2, Kcna3, Kcna4, Kcnab1, Kcnab2, Kcnab3, Kcnb1, Kcnb2, Kcnc1, Kcnc2, Kcnc3, Kcnc4, Kcnd1, Kcnd2, Kcnd3, Kcne2, Kcne3,
Kcng1, Kcng2, Kcng3, Kcng4, Kcnh1, Kcnh2, Kcnh3, Kcnh4, Kcnh5, Kcnh6, Kcnh7, Kcnh8, Kcnip1, Kcnip2, Kcnip3, Kcnip4, Kcnj11, Kcnj12, Kcnj13, Kcnj14, Kcnj16, Kcnj2, Kcnj3, Kcnj4, Kcnj5,
Kcnj6, Kcnj8, Kcnj9, Kcnk10, Kcnk12, Kcnk13, Kcnk15, Kcnk2, Kcnk3, Kcnk4, Kcnma1, Kcnmb1, Kcnmb4, Kcnn1, Kcnn2, Kcnn4, Kcnq1, Kcnq2, Kcnq3, Kcnq4, Kcnq5, Kcns1, Kcns2, Kcns3, Kcnt1,
Kcnt2, Kcnu1, Kcp, Kctd1, Kctd10, Kctd11, Kctd12, Kctd12b, Kctd13, Kctd14, Kctd15, Kctd16, Kctd17, Kctd18, Kctd19, Kctd2, Kctd20, Kctd21, Kctd3, Kctd5, Kctd6, Kctd7, Kctd8, Kctd9, Kdelr1,
Kdelr2, Kdelr3, Kdg4, Kdm1a, Kdm1b, Kdm2b, Kdm3a, Kdm3b, Kdm4a, Kdm4b, Kdm4c, Kdm4d, Kdm5a, Kdm5b, Kdm5c, Kdm6a, Kdm6b, Kdm7a, Kdm8, Kdr, Kdsr, Keap1, Kel, Khdc1b, Khdc3,
Khdc4, Khdrbs1, Khdrbs2, Khdrbs3, Khk, Khnyn, Khsrp, Kiaa0100, Kiaa0895, Kiaa1522, Kidins220, Kif11, Kif13a, Kif14, Kif15, Kif16b, Kif17, Kif18a, Kif18b, Kif19a, Kif19b, Kif1a, Kif1b, Kif1c, Kif20a,
Kif20b, Kif21a, Kif21b, Kif22, Kif23, Kif24, Kif26a, Kif26b, Kif2a, Kif2c, Kif3a, Kif3b, Kif3c, Kif4, Kif5b, Kif5c, Kif6, Kif7, Kif9, Kifap3, Kifbp, Kifc1, Kifc2, Kifc3, Kifc5b,
Kin, Kirrel1, Kirrel2, Kirrel3, Kiss1r, Kit, Kitl, Kiz, Klb, Klc1, Klc2, Klc3, Klc4, Klf10, Klf11, Klf12, Klf13, Klf16, Klf2, Klf3, Klf4, Klf5, Klf7, Klf9, Klhdc1,
Klhdc10, Klhdc2, Klhdc3, Klhdc4, Klhdc7a, Klhdc8b, Klhl1, Klhl10, Klhl11, Klhl12, Klhl13, Klhl15, Klhl17, Klhl18, Klhl2, Klhl20, Klhl21, Klhl22, Klhl23, Klhl24, Klhl25, Klhl26, Klhl28, Klhl29, Klhl3,
Klhl31, Klhl32, Klhl34, Klhl35, Klhl36, Klhl38, Klhl4, Klhl41, Klhl5, Klhl7, Klhl9, Klk11, Klk1b9, Klk4, Klk8, Klk9, Klra1, Klra10, Klra7, Klrb1b, Klrh1, Kmt2a, Kmt2b, Kmt2d, Kmt2e,
Kmt5a, Kmt5b, Kmt5c, Kncn, Kndc1, Kng1, Kng2, Knl1, Knop1, Knstrn, Kntc1, Kpna1, Kpna2, Kpna3, Kpna4, Kpna6, Kpna7, Kpnb1, Kptn, Krabd3, Kras, Krcc1, Kremen1, Kremen2, Kri1,
Krit1, Krr1, Krt1, Krt13, Krt14, Krt15, Krt16, Krt2, Krt222, Krt6a, Krt7, Krt71, Krt73, Krt79, Krt8, Krt80, Krt83, Krt87, Krtap10-29, Krtap10-33, Krtap12-1, Krtap12-22, Krtap17-1, Krtap24-1, Krtap28-13,
Krtap3-2, Krtap4-24, Krtap4-6, Krtap4-7, Krtap5-4, Krtap6-6, Krtap7-1, Krtcap2, Krtcap3, Ksr1, Ksr2, Kti12, Ktn1, Kxd1, Kyat1, Kyat3, Kynu, L1cam, L2hgdh, L3hypdh, L3mbtl2, L3mbtl3, L3mbtl4, Lacc1, Lactb2,
Lactbl1, Lag3, Lage3, Lama1, Lama2, Lama3, Lama4, Lama5, Lamb1, Lamb2, Lamb3, Lamc1, Lamc2, Lamc3, Lamp1, Lamp2, Lamp5, Lamtor1, Lamtor2, Lamtor3, Lamtor4, Lamtor5, Lancl1, Lancl2, Lancl3,
Lap3, Laptm4a, Laptm4b, Laptm5, Large1, Large2, Larp1, Larp1b, Larp4, Larp4b, Larp7, Lars1, Lars2, Las1l, Lasp1, Lat2, Lats1, Lats2, Layn, Lbh, Lbhd1, Lbp, Lbr, Lca5, Lca5l,
Lcat, Lce1h, Lce1j, Lce3f, Lck, Lclat1, Lcmt1, Lcmt2, Lcn11, Lcn2, Lcn5, Lcn6, Lcor, Lcorl, Lcp1, Lctl, Ldaf1, Ldah, Ldb1, Ldb2, Ldb3, Ldha, Ldhb, Ldlrad2, Ldlrad3,
Ldlrad4, Ldlrap1, Leap2, Lef1, Lefty1, Leg1, Lekr1, Lemd1, Lemd2, Lemd3, Lenep, Leng8, Leng9, Leo1, Lep, Lepr, Leprot, Leprotl1, Letm1, Letm2, Letmd1, Lfng, Lgals1, Lgals12, Lgals2,
Lgals3, Lgals3bp, Lgals4, Lgals8, Lgals9, Lgalsl, Lgi1, Lgi2, Lgi4, Lgmn, Lgr4, Lgr5, Lgr6, Lhfpl1, Lhfpl2, Lhfpl3, Lhfpl4, Lhfpl5, Lhfpl6, Lhfpl7, Lhpp, Lhx1, Lhx2, Lhx3, Lhx4,
Lhx8, Lhx9, Lias, Liat1, Lif, Lifr, Lig1, Lig3, Lig4, Lima1, Limch1, Limd1, Limd2, Lime1, Limk1, Limk2, Lims1, Lims2, Lin28a, Lin28b, Lin37, Lin52, Lin54, Lin7b, Lin7c,
Lin9, Lingo1, Lingo2, Lins1, Lipa, Lipc, Lipe, Liph, Lipo3, Lipo4, Lipt1, Lipt2, Litaf, Lix1, Lix1l, Llgl1, Llgl2, Llph, Lman1, Lman2, Lman2l, Lmbr1, Lmbr1l, Lmbrd1, Lmbrd2,
Lmcd1, Lmf1, Lmf2, Lmln, Lmna, Lmnb1, Lmnb2, Lmntd1, Lmntd2, Lmo1, Lmo2, Lmo3, Lmo4, Lmo7, Lmod1, Lmod2, Lmod3, Lmtk2, Lmtk3, Lmx1a, Lnpep, Lnpk, Lnx1, Lnx2, Lonp1,
Lonp2, Lonrf1, Lonrf2, Lonrf3, Loxhd1, Loxl1, Loxl3, Loxl4, Lpar1, Lpar3, Lpar4, Lpar6, Lpcat1, Lpcat3, Lpcat4, Lpgat1, Lpin1, Lpin2, Lpin3, Lpl, Lpo, Lpp, Lratd1, Lratd2, Lrba,
Lrch1, Lrch3, Lrch4, Lrcol1, Lrfn1, Lrfn2, Lrfn3, Lrfn4, Lrfn5, Lrguk, Lrif1, Lrig1, Lrig2, Lrig3, Lrmda, Lrp1, Lrp10, Lrp11, Lrp12, Lrp1b, Lrp2bp, Lrp3, Lrp4, Lrp5, Lrp6,
Lrp8, Lrpap1, Lrpprc, Lrr1, Lrrc1, Lrrc14, Lrrc15, Lrrc17, Lrrc18, Lrrc20, Lrrc23, Lrrc24, Lrrc27, Lrrc28, Lrrc32, Lrrc36, Lrrc37, Lrrc38, Lrrc39, Lrrc3b, Lrrc3c, Lrrc4, Lrrc40, Lrrc41, Lrrc42,
Lrrc45, Lrrc46, Lrrc47, Lrrc49, Lrrc4b, Lrrc4c, Lrrc51, Lrrc52, Lrrc56, Lrrc57, Lrrc58, Lrrc59, Lrrc61, Lrrc66, Lrrc69, Lrrc7, Lrrc71, Lrrc72, Lrrc73, Lrrc74b, Lrrc75a, Lrrc75b, Lrrc78, Lrrc8a, Lrrc8b,
Lrrc8c, Lrrc8d, Lrrc9, Lrrfip1, Lrrfip2, Lrriq1, Lrriq3, Lrrk1, Lrrk2, Lrrn1, Lrrn2, Lrrn3, Lrrn4, Lrrn4cl, Lrrtm1, Lrrtm2, Lrrtm3, Lrrtm4, Lrsam1, Lrtm1, Lrtm2, Lrwd1, Lsamp, Lsg1, Lsm1,
Lsm10, Lsm11, Lsm14a, Lsm14b, Lsm2, Lsm3, Lsm4, Lsm5, Lsm6, Lsm7, Lsm8, Lsmem1, Lsp1, Lsr, Lss, Lta4h, Ltb, Ltb4r2, Ltbp1, Ltbp2, Ltbp4, Ltbr, Ltc4s, Ltf, Ltk,
Ltn1, LTO1, Ltv1, Luc7l, Luc7l2, Luc7l3, Lurap1, Luzp1, Luzp2, Lvrn, Lxn, Ly6a, Ly6c2, Ly6e, Ly6g5b, Ly6g5c, Ly6g6c, Ly6g6d, Ly6g6e, Ly6h, Ly75, Ly96, Lyar, Lypd1, Lypd6,
Lypd8l, Lypla1, Lypla2, Lyplal1, Lyrm1, Lyrm2, Lyrm4, Lyrm7, Lyrm9, Lyset, Lysmd1, Lysmd2, Lysmd3, Lysmd4, Lyst, Lyve1, Lyz3, Lyzl4, Lyzl6, Lzic, Lztfl1, Lztr1, Lzts1, Lzts2, Lzts3,
M1ap, M6pr, Mab21l1, Mab21l2, Mab21l3, Macf1, Macir, Maco1, Macrod1, Macrod2, Macroh2a1, Macroh2a2, Mad1l1, Mad2l1, Mad2l1bp, Mad2l2, Madcam1, Madd, Maea, Maf, Maf1, Mafa, Mafb, Maff, Mafg,
Mafk, Mag, Mageb18, Mageb3, Maged1, Maged2, Mageh1, Magel2, Magi1, Magi2, Magi3, Magoh, Magohb, Magt1, Maip1, Mak, Mak16, Mal, Mall, Malsu1, Malt1, Mamdc2, Mamdc4, Maml1, Maml2,
Maml3, Mamld1, Mamstr, Man1a, Man1a2, Man1b1, Man1c1, Man2a1, Man2a2, Man2b1, Man2b2, Man2c1, Manba, Manbal, Manea, Maneal, Manf, Mansc1, Mansc4, Maoa, Maob, Map10, Map1a, Map1b, Map1lc3a,
Map1lc3b, Map1s, Map2, Map2k1, Map2k2, Map2k3, Map2k4, Map2k5, Map2k6, Map2k7, Map3k1, Map3k10, Map3k11, Map3k12, Map3k13, Map3k14, Map3k15, Map3k2, Map3k20, Map3k3, Map3k4, Map3k5, Map3k6, Map3k7, Map3k7cl,
Map3k8, Map4, Map4k1, Map4k2, Map4k3, Map4k4, Map4k5, Map6, Map7d1, Map7d2, Map7d3, Map9, Mapda, Mapk1, Mapk10, Mapk11, Mapk12, Mapk14, Mapk15, Mapk1ip1, Mapk1ip1l, Mapk3, Mapk4, Mapk6, Mapk7,
Mapk8, Mapk8ip1, Mapk8ip2, Mapk8ip3, Mapk9, Mapkap1, Mapkapk2, Mapkapk3, Mapkapk5, Mapkbp1, Mapre1, Mapre2, Mapre3, Mapt, Marchf1, Marchf10, Marchf11, Marchf2, Marchf3, Marchf4, Marchf5, Marchf6, Marchf7, Marchf8, Marchf9,
Marcks, Marcksl1, Marf1, Mark1, Mark2, Mark3, Mark4, Mars1, Mars2, Marveld1, Marveld3, Mas1, Maskbp3, Masp1, Mast1, Mast2, Mast3, Mast4, Mastl, Mat2a, Mat2b, Matk, Matn1, Matn3, Matn4,
Matr3, Mau2, Mavs, Max, Mb, Mb21d2, Mbd2, Mbd3, Mbd4, Mbd5, Mbd6, Mbip, Mblac1, Mblac2, Mbnl1, Mbnl2, Mbnl3, Mboat1, Mboat2, Mboat7, Mbp, Mbtd1, Mbtps1, Mbtps2, Mc1r,
Mc2r, Mc3r, Mc4r, Mc5r, Mcam, Mcat, Mcc, Mccc1, Mccc2, Mcee, Mcf2, Mcf2l, Mcfd2, Mchr1, Mcidas, Mcl1, Mcm10, Mcm2, Mcm3, Mcm3ap, Mcm4, Mcm6, Mcm7, Mcm8, Mcmbp,
Mcoln1, Mcoln2, Mcoln3, Mcph1, Mcpt1, Mcrip1, Mcrip2, Mcrs1, Mctp1, Mcts1, Mcts2, Mcu, Mcub, Mcur1, Mdc1, Mdfi, Mdfic, Mdga1, Mdga2, Mdh1, Mdh1b, Mdh2, Mdk, Mdm2, Mdm4,
Mdn1, Mdp1, Me1, Me2, Me3, Mea1, Meaf6, Meak7, Mecom, Mecp2, Mecr, Med1, Med11, Med12, Med12l, Med13, Med13l, Med14, Med15, Med16, Med17, Med18, Med19, Med20, Med21,
Med22, Med24, Med25, Med26, Med27, Med28, Med29, Med30, Med31, Med4, Med6, Med7, Med8, Med9, Medag, Mef2a, Mef2b, Mef2c, Mef2d, Megf10, Megf11, Megf6, Megf8, Megf9, Mei4,
Meig1, Meiob, Meioc, Meis1, Meis2, Meis3, Melk, Meltf, Memo1, Men1, Meox1, Meox2, Mepce, Mertk, Mesd, Mesp1, Mest, Met, Metap1, Metap1d, Metap2, Methig1, Metrn, Metrnl, Mettl1,
Mettl13, Mettl14, Mettl15, Mettl16, Mettl17, Mettl18, Mettl2, Mettl21a, Mettl21c, Mettl21e, Mettl22, Mettl23, Mettl24, Mettl25, Mettl25b, Mettl26, Mettl27, Mettl28, Mettl3, Mettl4, Mettl5, Mettl6, Mettl8, Mettl9, Mex3a,
Mex3b, Mex3c, Mex3d, Mfap1a, Mfap1b, Mfap2, Mfap3, Mfap3l, Mfap4, Mff, Mfge8, Mfhas1, Mfn1, Mfn2, Mfng, Mfrp, Mfsd1, Mfsd11, Mfsd12, Mfsd2a, Mfsd2b, Mfsd6, Mfsd8, Mga, Mgam,
Mgarp, Mgat1, Mgat2, Mgat4a, Mgat4b, Mgat4c, Mgat5, Mgat5b, Mgll, Mgme1, Mgmt, Mgp, Mgrn1, Mgst1, Mgst2, Mgst3, Mia2, Mia3, Mib1, Mib2, Mical1, Mical2, Micall1, Micall2, Micos10,
Micos13, Micu1, Micu2, Mid1, Mid1ip1, Mid2, Mideas, Midn, Mief1, Mief2, Mien1, Mier1, Mier2, Mier3, Mif, Mif4gd, Miga1, Miga2, Miip, Milr1, Mims1, Mims2, Minar1, Minar2, Mindy1,
Mindy2, Mindy3, Mindy4, Mink1, Mios, Miox, Mipep, Mipol1, Mis12, Mis18a, Mis18bp1, Misfa, Misp3, Mitd1, Mitf, Mix23, Mixl1, Mki67, Mkks, Mkln1, Mknk1, Mknk2, Mkrn1, Mkrn2, Mkrn3,
Mks1, Mkx, Mlc1, Mlec, Mlf1, Mlf2, Mlh1, Mlh3, Mllt1, Mllt10, Mllt11, Mllt3, Mllt6, Mlph, Mlst8, Mlx, Mlxip, Mlxipl, Mlycd, Mmaa, Mmab, Mmachc, Mmadhc, Mmd, Mmd2,
Mme, Mmel1, Mmgt1, Mmgt2, Mmp11, Mmp14, Mmp15, Mmp16, Mmp17, Mmp19, Mmp23, Mmp24, Mmp25, Mmp28, Mmp9, Mmrn2, Mms19, Mms22l, Mmut, Mn1, Mnat1, Mnd1, Mnmip1, Mns1, Mnt,
Mnx1, Moap1, Mob1a, Mob1b, Mob2, Mob3a, Mob3b, Mob3c, Mob4, Mobp, Mocos, Mocs1, Mocs2, Mocs3, Mogat1, Mogs, Mok, Mon1a, Mon1b, Mon2, Morc2a, Morc3, Morc4, Morf4l1, Morf4l2,
Morn1, Morn2, Morn4, Morn5, Mosmo, Mospd1, Mospd2, Mospd3, Mov10, Mov10l1, Moxd1, Mpc1, Mpc2, Mpdu1, Mpdz, Mpg, Mphosph10, Mphosph8, Mphosph9, Mpi, Mpig6b, Mplkip, Mpnd, Mpo, Mpp2,
Mpp3, Mpp4, Mpp7, Mpped1, Mpped2, Mprip, Mpst, Mpv17, Mpv17l, Mpv17l2, Mpz, Mpzl1, Mpzl2, Mpzl3, Mr1, Mrap, Mras, Mrc2, Mreg, Mrfap1, Mrgbp, Mrgprb1, Mrgpre, Mrgprf, Mrgprx2,
Mri1, Mrln, Mrm1, Mrm2, Mrm3, Mrnip, Mro, Mroh1, Mroh2a, Mroh3, Mroh4, Mroh5, Mroh6, Mroh7, Mroh8, Mrpl1, Mrpl10, Mrpl11, Mrpl12, Mrpl13, Mrpl14, Mrpl15, Mrpl16, Mrpl17, Mrpl18,
Mrpl19, Mrpl2, Mrpl20, Mrpl21, Mrpl22, Mrpl23, Mrpl24, Mrpl27, Mrpl28, Mrpl3, Mrpl30, Mrpl32, Mrpl33, Mrpl34, Mrpl35, Mrpl36, Mrpl37, Mrpl38, Mrpl39, Mrpl4, Mrpl40, Mrpl41, Mrpl42, Mrpl43, Mrpl44,
Mrpl45, Mrpl46, Mrpl47, Mrpl48, Mrpl49, Mrpl50, Mrpl51, Mrpl52, Mrpl53, Mrpl54, Mrpl55, Mrpl57, Mrpl58, Mrpl9, Mrps10, Mrps11, Mrps12, Mrps14, Mrps15, Mrps16, Mrps17, Mrps18a, Mrps18b, Mrps18c, Mrps2,
Mrps21, Mrps22, Mrps23, Mrps24, Mrps25, Mrps26, Mrps27, Mrps28, Mrps30, Mrps31, Mrps33, Mrps34, Mrps35, Mrps5, Mrps6, Mrps7, Mrps9, Mrrf, Mrs2, Mrtfa, Mrtfb, Mrto4, Ms4a1, Ms4a10, Ms4a13,
Ms4a20, Ms4a4d, Ms4a5, Ms4a6d, Ms4a8a, Msantd1, Msantd2, Msantd3, Msc, Msgn1, Msh2, Msh3, Msh4, Msh5, Msh6, Msi1, Msi2, Msl1, Msl2, Msl3, Msl3l2, Mslnl, Msmb, Msmo1, Msn,
Msra, Msrb1, Msrb2, Msrb3, Mss51, Mst1, Mst1r, Msto1, Msx1, Msx2, Mt-Cyb, Mt1, Mt2, Mt3, Mt4, Mta1, Mta2, Mta3, Mtap, Mtarc2, Mtbp, Mtch1, Mtch2, Mtcl1, Mtcl2,
Mtcl3, Mtco1, Mtco2, Mtcp1, Mtdh, Mterf2, Mterf3, Mterf4, Mtf1, Mtf2, Mtfmt, Mtfp1, Mtfr1, Mtfr1l, Mtfr2, Mtg1, Mtg2, Mthfd1, Mthfd1l, Mthfd2, Mthfd2l, Mthfr, Mthfs, Mthfsd, Mthfsl,
Mtif2, Mtif3, Mtln, Mtm1, Mtmr1, Mtmr10, Mtmr11, Mtmr12, Mtmr14, Mtmr2, Mtmr3, Mtmr4, Mtmr6, Mtmr7, Mtmr9, Mtnap1, Mtnd1, Mtnd5, Mtnd6, Mtnr1a, Mtor, Mtpap, Mtpn, Mtr, Mtres1,
Mtrex, Mtrf1l, Mtrnr2l7, Mtrr, Mtss1, Mtss2, Mttp, Mturn, Mtus1, Mtus2, Mtx1, Mtx2, Mtx3, Muc1, Muc19, Muc4, Muc5b, Mul1, Mup21, Mup3, Mus81, Mustn1, Mutyh, Mvb12a, Mvb12b,
Mvd, Mvk, Mvp, Mx1, Mx2, Mxd1, Mxd3, Mxd4, Mxi1, Mxra7, Mxra8, Myadm, Myadml2, Myb, Mybbp1a, Mybl2, Mybpc1, Mybpc2, Mybph, Mybphl, Myc, Mycbp, Mycbp2, Mycbpap, Mycl,
Mycn, Myd88, Mydgf, Myef2, Myf5, Myg1, Myh10, Myh11, Myh13, Myh14, Myh2, Myh3, Myh7b, Myh9, Myl10, Myl12a, Myl12b, Myl2, Myl3, Myl4, Myl6, Myl6b, Myl9, Mylip, Mylk,
Mylk3, Mylpf, Mymk, Mymx, Mynn, Myo10, Myo15a, Myo15b, Myo18a, Myo18b, Myo19, Myo1a, Myo1b, Myo1c, Myo1d, Myo1e, Myo1h, Myo3b, Myo5a, Myo5b, Myo5c, Myo6, Myo7a, Myo7b, Myo9a,
Myo9b, Myocd, Myod1, Myof, Myog, Myom2, Myom3, Myorg, Myoz1, Myoz3, Mypop, Myrf, Myrip, Mysm1, Myt1, Myt1l, Myzap, Mzb1, Mzf1, Mzt1, Mzt2, N4bp1, N4bp2, N4bp2l1, N4bp2l2,
N4bp3, Naa10, Naa12, Naa15, Naa16, Naa20, Naa25, Naa30, Naa35, Naa38, Naa40, Naa50, Naa60, Naa80, Naaa, Naalad2, Nab1, Nab2, Nabp1, Nabp2, Naca, Nacad, Nacc1, Nacc2, Nadk,
Nadk2, Nadsyn1, Nae1, Naf1, Naga, Nagk, Naglu, Nagpa, Nags, Naip1, Naip2, Nalf1, Nampt, Nanos1, Nanp, Nans, Nap1l1, Nap1l2, Nap1l3, Nap1l4, Nap1l5, Napa, Napb, Napepld, Napg,
Naprt, Narf, Nars1, Nars2, Nat10, Nat2, Nat8f1, Nat8f2, Nat8f4, Nat8l, Nat9, Natd1, Nav1, Nav2, Nav3, Naxd, Nbas, Nbdy, Nbea, Nbeal1, Nbeal2, Nbl1, Nbn, Nbr1, Ncald,
Ncam1, Ncam2, Ncan, Ncapd2, Ncapg, Ncapg2, Ncaph, Ncaph2, Ncbp1, Ncbp2, Ncbp2as2, Ncbp3, Nccrp1, Ncdn, Nceh1, Ncf2, Ncf4, Nck1, Nck2, Nckap1, Nckap5, Nckap5l, Nckipsd, Ncln, Ncoa1,
Ncoa2, Ncoa4, Ncoa5, Ncoa6, Ncoa7, Ncor2, Ncs1, Ncstn, Ndc1, Ndc80, Nde1, Ndel1, Ndfip1, Ndfip2, Ndor1, Ndrg1, Ndrg2, Ndrg3, Ndrg4, Ndst1, Ndst3, Ndst4, Ndufa1, Ndufa10, Ndufa11,
Ndufa12, Ndufa13, Ndufa2, Ndufa3, Ndufa5, Ndufa6, Ndufa7, Ndufa8, Ndufa9, Ndufab1, Ndufaf1, Ndufaf2, Ndufaf3, Ndufaf4, Ndufaf5, Ndufaf6, Ndufaf7, Ndufaf8, Ndufb10, Ndufb11, Ndufb11b, Ndufb2, Ndufb4, Ndufb5, Ndufb6,
Ndufb7, Ndufb8, Ndufb9, Ndufc1, Ndufc2, Ndufs1, Ndufs2, Ndufs3, Ndufs4, Ndufs5, Ndufs6, Ndufs7, Ndufs8, Ndufv1, Ndufv2, Ndufv3, Neb, Nebl, Necab1, Necab2, Necab3, Necap1, Necap2, Nectin1, Nectin2,
Nectin3, Nectin4, Nedd1, Nedd4, Nedd4l, Nedd8, Nedd9, Nefh, Nefl, Nefm, Negr1, Neil1, Neil2, Neil3, Nek1, Nek10, Nek11, Nek2, Nek3, Nek4, Nek6, Nek7, Nek8, Nek9, Nelfa,
Nelfb, Nelfcd, Nelfe, Nell1, Nell2, Nemf, Nemp1, Nemp2, Nenf, Nepn, Nes, Net1, Neto1, Neu1, Neu2, Neu3, Neurl1a, Neurl1b, Neurl2, Neurl4, Neurod1, Neurod2, Neurod6, Neurog1, Neurog3,
Nexn, Nf1, Nf2, Nfam1, Nfasc, Nfat5, Nfatc2, Nfatc2ip, Nfatc3, Nfatc4, Nfe2l1, Nfe2l2, Nfe2l3, Nfia, Nfib, Nfic, Nfil3, Nfix, Nfkb1, Nfkb2, Nfkbia, Nfkbib, Nfkbid, Nfkbie, Nfkbil1,
Nfkbiz, Nfrkb, Nfs1, Nfu1, Nfx1, Nfxl1, Nfya, Nfyb, Nfyc, Ngb, Ngdn, Ngef, Ngly1, Ngrn, Nhej1, Nherf1, Nherf2, Nhlh1, Nhlh2, Nhlrc1, Nhlrc2, Nhlrc3, Nhlrc4, Nhp2, Nhs,
Nhsl1, Nhsl2, Niban2, Niban3, Nicn1, Nicol1, Nid2, Nif3l1, Nifk, Nim1k, Nin, Ninj1, Ninj2, Ninl, Nip7, Nipa1, Nipa2, Nipal1, Nipal2, Nipal3, Nipbl, Nipsnap1, Nipsnap2, Nipsnap3b, Nisch,
Nit1, Nit2, Nkain1, Nkain2, Nkain3, Nkain4, Nkapd1, Nkapl, Nkd2, Nkiras1, Nkiras2, Nkrf, Nktr, Nkx1-2, Nkx2-2, Nkx3-1, Nkx3-2, Nkx6-1, Nkx6-2, Nkx6-3, Nle1, Nlgn1, Nlgn2, Nlgn3, Nlk,
Nln, Nlrc5, Nlrp1a, Nlrp3, Nlrp4a, Nlrp6, Nlrx1, Nmb, Nmbr, Nmd3, Nme1, Nme2, Nme3, Nme4, Nme5, Nme6, Nme7, Nmnat1, Nmnat2, Nmnat3, Nmral1, Nmrk1, Nmt1, Nmt2, Nmur2,
Nnat, Nnmt, Nnt, Noa1, Noazfp, Nob1, Noc2l, Noc3l, Noc4l, Noct, Nod1, Nod2, Nog, Nol10, Nol11, Nol12, Nol3, Nol4, Nol4l, Nol6, Nol7, Nol8, Nol9, Nolc1, Nom1,
Nomo1, Nono, Nop10, Nop14, Nop16, Nop2, Nop53, Nop56, Nop58, Nop9, Nopchap1, Nos1, Nos1ap, Nos2, Nosip, Nostrin, Notch1, Notch3, Notch4, Noto, Notum, Nova1, Nova2, Nox4, Noxo1,
Npas2, Npat, Npc1, Npc2, Npcd, Npdc1, Npepl1, Npepps, Npff, Npffr1, Nphp1, Nphp3, Nphp4, Nphs1, Nphs2, Npl, Nploc4, Npm1, Npm3, Npnt, Nppa, Nppc, Npr1, Npr2, Npr3,
Nprl2, Nprl3, Npsr1, Nptn, Nptx2, Nptxr, Npy, Npy1r, Npy2r, Npy4r, Nqo1, Nqo2, Nr0b1, Nr0b2, Nr1d1, Nr1d2, Nr1h2, Nr1h3, Nr2c1, Nr2c2, Nr2e1, Nr2f1, Nr2f6, Nr3c2, Nr4a1,
Nr4a2, Nr4a3, Nr5a2, Nr6a1, Nradd, Nrarp, Nras, Nrbf2, Nrbp1, Nrbp2, Nrdc, Nrde2, Nrep, Nrf1, Nrg1, Nrg2, Nrg3, Nrg4, Nrgn, Nrip1, Nrip2, Nrip3, Nrk, Nrl, Nrm,
Nrn1l, Nrp1, Nrp2, Nrros, Nrsn1, Nrtn, Nrxn1, Nrxn2, Nrxn3, Nsa2, Nscme3l, Nsd1, Nsd2, Nsd3, Nsdhl, Nsf, Nsfl1c, Nsg1, Nsg2, Nsl1, Nsmaf, Nsmce1, Nsmce2, Nsmce3, Nsmce4a,
Nsmf, Nsrp1, Nsun2, Nsun3, Nsun4, Nsun5, Nsun6, Nsun7, Nt5c, Nt5c1a, Nt5c2, Nt5c3, Nt5c3b, Nt5dc1, Nt5dc3, Nt5e, Nt5m, Ntan1, Ntaq1, Ntf3, Ntf5, Nthl1, Ntm, Ntmt1, Ntmt2,
Ntn1, Ntn3, Ntn4, Ntn5, Ntng1, Ntng2, Ntpcr, Ntrk1, Ntrk2, Ntrk3, Ntsr1, Nuak1, Nuak2, Nub1, Nubp1, Nubp2, Nubpl, Nucb1, Nucb2, Nucks1, Nucleolin, Nudc, Nudcd1, Nudcd2, Nudcd3,
Nudt1, Nudt12, Nudt13, Nudt15, Nudt16, Nudt16l1, Nudt16l2, Nudt17, Nudt18, Nudt19, Nudt2, Nudt21, Nudt22, Nudt3, Nudt4, Nudt5, Nudt6, Nudt7, Nudt8, Nudt9, Nuf2, Nufip1, Nufip2, Numa1, Numb,
Numbl, Nup107, Nup133, Nup153, Nup155, Nup160, Nup188, Nup205, Nup210, Nup214, Nup35, Nup37, Nup42, Nup43, Nup50, Nup54, Nup58, Nup62cl, Nup85, Nup88, Nup93, Nupr1, Nupr2, Nus1, Nusap1,
Nutf2, Nvl, Nwd1, Nwd2, Nxf1, Nxn, Nxpe2, Nxpe3, Nxph1, Nxph2, Nxph3, Nxt1, Nxt2, Nyap1, Nyap2, Nynrin, Oacyl, Oaf, Oard1, Oas1b, Oas1f, Oas2, Oas3, Oasl1, Oasl2,
Oat, Oaz1, Oaz2, Oaz3, Obi1, Obp2a, Obscn, Obsl1, Ocel1, Ociad1, Ociad2, Ocln, Ocrl, Odad1, Odad3, Odad4, Odc1, Odf1, Odf2, Odf2l, Odr4, Ofd1, Oga, Ogdh, Ogdhl,
Ogfod1, Ogfod2, Ogfod3, Ogfr, Ogfrl1, Ogg1, Ogn, Ogt, Oip5, Oit3, Ola1, Olfm1, Olfm3, Olfm5, Olfml2a, Olfml2b, Olfml3, Olfr13, Olig1, Olig2, Olig3, Olr1, Oma1, Omp, Onecut1,
Onecut2, Onecut3, Ooep, Opa1, Opa3, Opalin, Opcml, Ophn1, Oplah, Opn1sw, Opn3, Oprl1, Oprm1, Optc, Optn, Or10a3, Or10aa1, Or10ab4, Or10ad1, Or10ad1c, Or10ag53, Or10ah1-ps1, Or10ak8, Or10al5, Or10d3,
Or10g3b, Or10j27, Or10j7, Or10p21, Or10p22, Or10s1, Or11a4, Or11g25, Or12e13, Or12j3, Or12j5, Or13a20, Or13a25, Or13c25, Or13c7, Or13c7d, Or13j1, Or13p8, Or14j4, Or1aa2, Or1ab2, Or1ad8, Or1e1, Or1e1f, Or1i2,
Or1j14, Or1l4, Or1l8, Or1o1, Or1o11, Or1o3, Or1o4, Or2a25, Or2ag16, Or2ag19, Or2ag2, Or2ag2b, Or2at4, Or2av9, Or2b11, Or2b4, Or2h15, Or2n1b, Or2t43, Or2t47, Or2w25, Or2w3, Or2w3b, Or4a39, Or4a47,
Or4a70, Or4a73, Or4c1, Or4c116, Or4c122, Or4c29, Or4k15, Or4k47, Or4k6, Or4m1, Or4p19, Or4x6, Or51e1, Or51e2, Or51f2, Or51h7, Or51q1, Or52ab7, Or52h1, Or52i2, Or52j3, Or52m2, Or52n4, Or52r1c, Or5ac19,
Or5ac20, Or5ac23, Or5ac25, Or5af2, Or5ak20, Or5ak22, Or5ak23, Or5ak4, Or5b124, Or5d39, Or5j3, Or5k17, Or5l14, Or5m5, Or5p1, Or5p56, Or5p59, Or5t17, Or6b3, Or6c212, Or6c215, Or6c217, Or6y1, Or6z7, Or7a37,
Or7g34, Or7g35, Or8b12b, Or8b37, Or8b38, Or8b50, Or8b54, Or8b9, Or8c17, Or8d23, Or8g37, Or8g4, Or8j3c, Or8k32, Or8k38, Or9a2, Or9g8, Or9m1b, Or9q2, Orai1, Orai2, Orai3, Orc1, Orc2, Orc3,
Orc4, Orc5, Orc6, Orm1, Orm2, Ormdl1, Ormdl2, Ormdl3, Os9, Osbp, Osbp2, Osbpl10, Osbpl11, Osbpl1a, Osbpl2, Osbpl3, Osbpl5, Osbpl6, Osbpl7, Osbpl8, Osbpl9, Oscp1, Oser1, Osgep, Osgepl1,
Osgin1, Osgin2, Osmr, Osr2, Ost4, Ostc, Ostf1, Ostm1, Otof, Otog, Otop1, Otop2, Otop3, Otos, Otp, Otub1, Otub2, Otud1, Otud3, Otud4, Otud5, Otud6b, Otud7a, Otud7b, Otulin,
Otulinl, Otx1, Ovca2, Ovgp1, Ovol2, Ovol3, Oxa1l, Oxct1, Oxct2a, Oxct2b, Oxld1, Oxnad1, Oxr1, Oxsm, Oxsr1, Oxtr, P2rx1, P2rx2, P2rx3, P2rx4, P2rx5, P2rx6, P2rx7, P2ry1, P2ry10,
P2ry10b, P2ry12, P2ry2, P2ry6, P3h1, P3h2, P3h3, P3h4, P3r3urf, P4ha1, P4ha2, P4hb, P4htm, Pa2g4, Pabir1, Pabir2, Pabpc1, Pabpc1l, Pabpc4, Pabpc5, Pabpn1, Pabpn1l, Pacc1, Pacrg, Pacrgl,
Pacs1, Pacs2, Pacsin1, Pacsin2, Pacsin3, Padi1, Padi4, Padi6, Paf1, Pafah1b1, Pafah1b2, Pafah1b3, Pafah2, Pag1, Pagr1a, Pagr1b, Pah, Paics, Paip1, Paip2, Paip2b, Pak1, Pak1ip1, Pak2, Pak3,
Pak4, Pak5, Pak6, Pakap, Palb2, Pald1, Palld, Palm, Palm3, Palmd, Pals1, Pals2, Pam, Pam16, Pamr1, Pan2, Pan3, Pank1, Pank2, Pank3, Pank4, Panx1, Panx2, Paox, Papola,
Papolg, Pappa2, Papss1, Paqr3, Paqr4, Paqr5, Paqr6, Paqr7, Paqr8, Paqr9, Pard3, Pard3b, Pard6a, Pard6b, Pard6g, Parg, Park7, Parl, Parm1, Parn, Parp10, Parp11, Parp12, Parp14, Parp16,
Parp2, Parp3, Parp4, Parp6, Parp8, Parp9, Parpbp, Pars2, Parva, Parvb, Parvg, Pask, Pate2, Pate4, Patj, Patl1, Patz1, Pax5, Pax6, Pax7, Pax9, Paxbp1, Paxip1, Paxx, Pbdc1,
Pbk, Pbld1, Pbld2, Pbrm1, Pbx1, Pbx2, Pbx3, Pbx4, Pbxip1, Pcbd2, Pcbp1, Pcbp2, Pcbp3, Pcbp4, Pcca, Pcdh1, Pcdh10, Pcdh11x, Pcdh12, Pcdh15, Pcdh17, Pcdh18, Pcdh19, Pcdh7, Pcdh8
